regulation of fatty acid biosynthetic process
Xenopus laevis, Gene Ontology annotations

Any process that modulates the frequency, rate or extent of the chemical reactions and pathways resulting in the formation of fatty acids, any of the aliphatic monocarboxylic acids that can be liberated by hydrolysis from naturally occurring fats and oils.

Identifier: GO:0042304
Synonyms: regulation of fatty acid anabolism; regulation of fatty acid biosynthesis; regulation of fatty acid formation; regulation of fatty acid synthesis
Parent terms: is a regulation of fatty acid metabolic process; is a regulation of lipid biosynthetic process
Regulates: regulates fatty acid biosynthetic process
Child terms with annotated genes: negative regulation of fatty acid biosynthetic process (1); positive regulation of fatty acid biosynthetic process (1); regulation of unsaturated fatty acid biosynthetic process (1)
Aspect: biological process
Evidence codes: IEA electronic annotation

Genes annotated directly (2):
- gip.L (gastric inhibitory polypeptide L homeolog): acts upstream of or within, IEA
- gip.S (gastric inhibitory polypeptide S homeolog): acts upstream of or within, IEA

Further genes annotated to more specific terms (2):
erlin2.S, plaa.S
